GO term: negative regulation of complement-dependent cytotoxicity
Species: Macaca mulatta
Database: Gene Ontology annotations
Description: Any process that stops, prevents or reduces the frequency, rate or extent of complement-dependent cytotoxicity.
Identifier: GO:1903660
Synonyms: down regulation of complement-dependent cytotoxicity; down-regulation of complement-dependent cytotoxicity; downregulation of complement-dependent cytotoxicity
Parent terms: is a negative regulation of cell killing; is a regulation of complement-dependent cytotoxicity
Regulates: negatively regulates complement-dependent cytotoxicity
Aspect: biological process
Evidence codes: IEA electronic annotation

Genes annotated directly (3):
- CLU (clusterin): involved in, IEA
- IL13 (interleukin 13): involved in, IEA
- IL4 (interleukin 4): involved in, IEA
